# Tlx1 (T cell leukemia, homeobox 1)

Organism: Mus musculus
Source: TransmiR v3, ChIP-seq

Level 1: binding at a predicted promoter (1):
- mmu-mir-6990
